Transcription factor: PLAG1 (PLAG1 zinc finger)
Species: Homo sapiens
Database: ChEA3 tissue library, innate immunity
Content: genes co-expressed with the factor in samples of this tissue

Co-expressed genes (300):
SIX3, SPATA17, AC004386.4, SCYL3, RP11-324H7.1, NAALADL2, EEF1A1P31, ARHGEF26, CPEB1, DCD, DPP6, ARID5B, NEUROD1, FGF8, AC006509.7, COL8A1, ANKS1B, SHISA2, SRGAP1, MAB21L3, RP11-24B13.2, NMD3, EYA1, RP11-354K4.1, SLC13A5,
RP11-229P13.2, SHH, CTD-2062F14.2, PLD5, CDH19, SLC24A2, ANK3, RPS3AP46, CNDP1, RP5-928E24.4, UBXN6, OR9Q1, KAT7, ERBB3, ZBTB25, EXPH5, ZNF688, GEMIN6, CLDN11, RNF152, OSBPL6, SKINT1L, RIC8B, RP11-38O23.4, ZNF462,
SLC4A1, HEPACAM, CEP41, PRRT2, FAM107A, MARCKSL1P2, RP11-93O17.2, ZNF546, AC008565.1, SHOX, SPP2, CCNI2, SLC3A1, ZNF280B, CHST12, Z97634.3, FANCD2, SLC60A2P1, MGA, TBC1D8B, CRPPA, GJD2, WDR43, PCDHA5, HNRNPA1P54,
CDIN1, ASB3, PGM5P2, GOLGA6L2, ZC3H8, ZNF397, RBM22P2, CHST6, PDZD8, RIT1, MIX23, NHSL1, RAD54L2, SAG, RP11-350O14.18, REXO1L1P, ZNF285, PKP2, RNF215, RP11-628J14.1, KB-1980E6.2, RIMS2, CCBE1, SLC35A3, RPS6KA5,
BMPR1B, INPP5F, LETM1, GSDMB, MARVELD3, FRK, COMP, CIBAR1P2, H4C15, RP11-484L7.1, RP5-994D16.11, RP11-503N18.5, GSTO2, KLHL30, SPINK9, PCDHB1, PRKAR2A, GRAMD4P3, TRIML2, ZBTB8B, RP11-325O24.5, TTLL5, ETFBKMT, CYP3A5, PGBD4,
LIX1, AC073065.3, FBXL17, GDPGP1, BTBD9, U2AF1L4, RP11-358L22.2, AFG2A, MS4A2, PLA2R1, DIP2C-AS1, SULT1B1, HOXB13, MTND1P23, GUSBP3, RP11-290O12.1, TMEM212, SLC30A7, TMTC3, AC109486.1, SCN2B, COG8, MYLK3, KSR2, MCF2L2,
ZNF835, GOLGA6L22, ATAD3C, NEK5, PIGR, SLC4A5, SLX4IP, CNOT7, MARVELD2, H2BC26, NPFFR1, PDE10A, TTC19, UBE2D4, KCNJ6, SENP5, PPIAL4G, AC156455.2, HAS2, AC009060.1, GOLGA6L6, MIA2, PPM1K, HLA-V, MC2R,
SYT14, MINAR2, PCSK5, MGAT4C, DEPDC4, LIPH, MECOM, ADAM32, ZNF26, POTEC, CA5A, CDC27P1, GABBR2, ANXA8L1, RPSAP48, ADAMTSL3, SCRG1, ZNF527, GPLD1, RP11-814E24.1, MROH7, ZNF268, SLC9A4, CMB9-22P13.1, RP11-629F19.1,
GCNT3, NAV3, CTD-2521M24.4, TOGARAM2, PTPN14, TMEM144, HERC2P5, ZNHIT1, MRPS23, HERC2P8, EFNA5, AC008914.1, RP11-113I24.1, SRRM4, HERC4, TRIM59, DNASE1, IRAK1BP1, DNAL1, RASEF, METTL8, CFAP54, RP11-578F21.4, ZBTB8A, KCNE4,
CFAP74, FSIP2, CYP2C9, COL28A1, FGF12, CCDC122, METTL21A, FAM221A, ALG14, KCNB1, TCF21, ABCC9, TMPRSS4, RHD, HNRNPL, ZNF70, KLRD1, GANC, FAM228B, FBXL18, WDPCP, PTGR3, SLC26A4, IGSF9, VSIG10,
SLC35G5, NOPCHAP1, TMEM45A, KDELR1, HTN1, NRN1, FBXO15, LMOD3, STXBP3, CCDC170, ZNF829, KPNA5, RP1-321E8.5, CFAP69, ACVR2B, RP11-154D6.2, GNAI3, RP11-111M22.2, LRRC74BNL, PIWIL3, AL023875.1, ANKRD30B, ZDHHC15, FAM241A, GALNT9,
USP8, SMAD9, RNFT2, CACNA1D, TRIM41, CYP46A1, GYG2P1, RP11-439M15.1, PRSS27, ZNF891, KLK2, CCDC169, FAM124A, FFAR2, WDR31, FGF13, AC008132.13, MOGAT3, TRIM72, RP11-307A17.2, FLRT2, ZNF426, CFAP92, MANSC1, NAP1L6P
